3',5'-cyclic-GMP phosphodiesterase activity
Candida parapsilosis CDC317, Gene Ontology annotations

Catalysis of the reaction: 3',5'-cyclic GMP + H2O = GMP + H+.

Identifier: GO:0047555
Synonyms: 3',5' cyclic-GMP phosphodiesterase activity; cGMP phosphodiesterase activity; cGMP-specific phosphodiesterase activity; cyclic GMP phosphodiesterase activity; guanosine cyclic 3',5'-phosphate phosphodiesterase activity
Parent terms: is a 3',5'-cyclic-nucleotide phosphodiesterase activity
Aspect: molecular function
Evidence codes: IEA electronic annotation

Genes annotated directly (1):
- PDE1 (3',5'-cyclic-nucleotide phosphodiesterase PDE1): enables, IEA
